Organism: Homo sapiens
Source: Gene Ontology annotations
Aspect: biological process
Evidence codes: ISS sequence or structural similarity

Genes annotated directly (1):
- FGFR2 (fibroblast growth factor receptor 2): involved in, ISS

GO term: fibroblast growth factor receptor signaling pathway involved in negative regulation of apoptotic process in bone marrow cell
The series of molecular signals generated as a consequence of a fibroblast growth factor receptor binding to one of its physiological ligands, which stops, prevents, or reduces the frequency, rate or extent of the occurrence or rate of cell death by apoptotic process in the bone marrow.
Identifier: GO:0035602
Synonyms: FGF receptor signaling pathway involved in negative regulation of apoptosis in bone marrow; FGFR signaling pathway involved in negative regulation of apoptosis in bone marrow; fibroblast growth factor receptor signaling pathway involved in negative regulation of apoptotic process in bone marrow; fibroblast growth factor receptor signalling pathway involved in negative regulation of apoptotic process in bone marrow
Parent terms: is a fibroblast growth factor receptor signaling pathway; part of negative regulation of apoptotic process in bone marrow cell
